fatty acid beta-oxidation using acyl-CoA dehydrogenase
Mus musculus, Gene Ontology annotations

A fatty acid beta-oxidation pathway in which the initial step of each oxidation cycle, which converts an acyl-CoA to a trans-2-enoyl-CoA, is catalyzed by acyl-CoA dehydrogenase; the electrons removed by oxidation pass through the respiratory chain to oxygen and leave H2O as the product. Fatty acid beta-oxidation begins with the addition of coenzyme A to a fatty acid, and ends when only two or three carbons remain (as acetyl-CoA or propionyl-CoA respectively).

Identifier: GO:0033539
Parent terms: is a fatty acid beta-oxidation
Aspect: biological process
Evidence codes: IBA biological aspect of ancestor; IDA direct assay; IEA electronic annotation; IMP mutant phenotype; ISO sequence orthology; ISS sequence or structural similarity

Genes annotated directly (12):
- Acad10 (acyl-Coenzyme A dehydrogenase family, member 10): involved in, IBA
- Acad11 (acyl-Coenzyme A dehydrogenase family, member 11): involved in, IBA; ISO
- Acad12 (acyl-Coenzyme A dehydrogenase family, member 12): involved in, IBA
- Acadl (acyl-Coenzyme A dehydrogenase, long-chain): involved in, IMP PMID:15639194; IDA PMID:9861014; IBA; ISO; 1 more
- Acadm (acyl-Coenzyme A dehydrogenase, medium chain): involved in, IMP PMID:18459129; ISS; IBA; ISO; 1 more
- Acads (acyl-Coenzyme A dehydrogenase, short chain): involved in, IBA; ISO; IEA
- Acadvl (acyl-Coenzyme A dehydrogenase, very long chain): involved in, IMP PMID:15639194; ISS; IEA; ISO
- Etfa (electron transferring flavoprotein, alpha polypeptide): involved in, ISS; IBA; IEA; ISO
- Etfb (electron transferring flavoprotein, beta polypeptide): involved in, IMP PMID:25023281; ISS; IBA; IEA; 1 more
- Etfdh (electron transferring flavoprotein, dehydrogenase): involved in, IEA; ISO
- Gcdh (glutaryl-Coenzyme A dehydrogenase): involved in, ISS; IBA; IEA; ISO
- Ivd (isovaleryl coenzyme A dehydrogenase): involved in, ISO
